Organism: Homo sapiens
Source: Enrichr library Jensen COMPARTMENTS
Set type: proteins located in a subcellular compartment
Resource: http://compartments.jensenlab.org/

Genes (30):
ACR, ACRV1, ADAM2, AGBL4, CAGE1, CRISP2, DPP7, EQTN, ESD, IZUMO1, LMAN1, MFGE8, MRPL58, NAGA, PLAUR, PRDX5, PSMD8, SELENBP1, SPACA3, SPACA4, SPAM1, SPESP1, TEKT3, UBA52, UBB,
UBR7, ZP2, ZP3, ZPBP, ZPBP2

Gene list: Acrosomal matrix
